# insulin catabolic process

Organism: Bos taurus
Source: Gene Ontology annotations
Aspect: biological process
Evidence codes: IBA biological aspect of ancestor; IEA electronic annotation; ISS sequence or structural similarity

The chemical reactions and pathways resulting in the breakdown of insulin.

Genes annotated directly (3):
- CELA2 (chymotrypsin like elastase 2): involved in, ISS; IBA
- IDE (insulin degrading enzyme): involved in, IEA; ISS; IBA
- CTSD (cathepsin D): involved in, IEA

Identifier: GO:1901143
Synonyms: insulin breakdown; insulin catabolism; insulin degradation
Parent terms: is a protein catabolic process; is a insulin metabolic process
